GGAAGAC
Rattus norvegicus, miEAA, miRBase Seed family mature

microRNAs (2):
rno-miR-7a-5p, rno-miR-7b
